Organism: Homo sapiens
Source: Harmonizome dataset PFOCR Pathway Figure Associations 2024
Set type: pathway
Association: protein-pathway associations extracted from figures in published literature
Measurement: association by literature curation

Genes (21):
- CD2 (CD2 molecule)
- CFTR (CF transmembrane conductance regulator)
- CHGA (chromogranin A)
- GALR1 (galanin receptor 1)
- HOXA11 (homeobox A11)
- HTR2A (5-hydroxytryptamine receptor 2A)
- IGF2 (insulin like growth factor 2)
- MAGEA1 (MAGE family member A1)
- MOS (MOS proto-oncogene, serine/threonine kinase)
- MYOD1 (myogenic differentiation 1)
- NEFL (neurofilament light chain)
- NPY (neuropeptide Y)
- NUCLEOLIN (nucleolin multifunctional protein)
- PENK (proenkephalin)
- POMC (proopiomelanocortin)
- PTPN6 (protein tyrosine phosphatase non-receptor type 6)
- SFTPA1 (surfactant protein A1)
- TERT (telomerase reverse transcriptase)
- TNF (tumor necrosis factor)
- TP73 (tumor protein p73)
- WT1 (WT1 transcription factor)

Gene set: PMC2613930__F4
Genes that contain the 100 most differentially methylated CpG sites between normal and lung cancer tissue samples (p-value < 0.005) (Pathway Figure Optical Character Recognition, )
Study: PMC2613930
Link: https://pfocr.wikipathways.org/figures/PMC2613930__F4.html
